aortic sinus
Mus musculus, Alliance of Genome Resources curated wild-type expression

Identifier: EMAPA:18625
Parent terms: part of heart
Aspect: anatomical structure

Genes expressed here (1):
- Adarb1 (adenosine deaminase, RNA-specific, B1): (TS23, RNA in situ) PMID:21267068
